Organism: Mus musculus
Source: Alliance of Genome Resources disease annotations
Evidence codes: IEA electronic annotation; TAS traceable author statement

Associated genes (60):
- Hp (haptoglobin): marker via orthology, IEA based on HP (Hsa)
- Hbb-b2 (hemoglobin, beta adult minor chain): implicated via orthology, IEA based on HBB (Hsa)
- Hbb-bs (hemoglobin, beta adult s chain): implicated via orthology, IEA based on HBB (Hsa)
- Ace (angiotensin I converting enzyme): implicated via orthology, IEA based on ACE (Hsa) | marker via orthology, IEA based on Ace (Rno)
- Ngf (nerve growth factor): marker via orthology, IEA based on NGF (Hsa)
- Il1b (interleukin 1 beta): marker via orthology, IEA based on IL1B (Hsa), Il1b (Rno)
- Ccl2 (C-C motif chemokine ligand 2): marker via orthology, IEA based on CCL2 (Hsa)
- Hmox1 (heme oxygenase 1): marker via orthology, IEA based on HMOX1 (Hsa)
- Ntrk1 (neurotrophic tyrosine kinase, receptor, type 1): marker via orthology, IEA based on NTRK1 (Hsa)
- Il33 (interleukin 33): marker via orthology, IEA based on IL33 (Hsa)
- Slc6a4 (solute carrier family 6 (neurotransmitter transporter, serotonin), member 4): implicated via orthology, IEA based on SLC6A4 (Hsa)
- Ednra (endothelin receptor type A): implicated via orthology, IEA based on EDNRA (Hsa) | marker via orthology, IEA based on Ednra (Rno)
- Rela (Rela proto-oncogene, NFKB subunit): marker via orthology, IEA based on RELA (Hsa)
- Ctss (cathepsin S): marker via orthology, IEA based on CTSS (Hsa)
- Crp (C-reactive protein, pentraxin-related): implicated via orthology, IEA based on CRP (Hsa)
- Edn1 (endothelin 1): marker via orthology, IEA based on EDN1 (Hsa), Edn1 (Rno) | implicated via orthology, IEA based on EDN1 (Hsa)
- Lep (leptin): marker via orthology, IEA based on LEP (Hsa)
- Ltc4s (leukotriene C4 synthase): marker via orthology, IEA based on LTC4S (Hsa)
- Adrb1 (adrenergic receptor, beta 1): implicated via orthology, IEA based on ADRB1 (Hsa)
- Abcb1b (ATP-binding cassette, sub-family B member 1B): marker via orthology, IEA based on Abcb1b (Rno)
- Tnf (tumor necrosis factor): implicated via orthology, IEA based on TNF (Hsa) | marker via orthology, IEA based on TNF (Hsa)
- Ghrh (growth hormone releasing hormone): marker via orthology, IEA based on GHRH (Hsa)
- Nrg1 (neuregulin 1): implicated via orthology, IEA based on NRG1 (Hsa)
- Sftpb (surfactant associated protein B): marker via orthology, IEA based on SFTPB (Hsa)
- Nos2 (nitric oxide synthase 2, inducible): marker via orthology, IEA based on NOS2 (Hsa)
- Bdnf (brain derived neurotrophic factor): implicated via orthology, IEA based on BDNF (Hsa)
- Mapt (microtubule-associated protein tau): marker via orthology, IEA based on MAPT (Hsa)
- Serpine1 (serine (or cysteine) peptidase inhibitor, clade E, member 1): marker via orthology, IEA based on SERPINE1 (Hsa)
- Ccl12 (C-C motif chemokine ligand 12): marker via orthology, IEA based on CCL2 (Hsa)
- Il10 (interleukin 10): marker via orthology, IEA based on Il10 (Rno)
- Vdr (vitamin D (1,25-dihydroxyvitamin D3) receptor): implicated via orthology, IEA based on VDR (Hsa)
- Mmp9 (matrix metallopeptidase 9): marker via orthology, IEA based on MMP9 (Hsa) | implicated via orthology, IEA based on MMP9 (Hsa)
- Hbb-b1 (hemoglobin, beta adult major chain): implicated via orthology, IEA based on HBB (Hsa)
- Ptgs2 (prostaglandin-endoperoxide synthase 2): marker via orthology, IEA based on PTGS2 (Hsa)
- Ptx3 (pentraxin related gene): marker via orthology, IEA based on PTX3 (Hsa)
- Cysltr2 (cysteinyl leukotriene receptor 2): marker via orthology, IEA based on CYSLTR2 (Hsa)
- Cysltr1 (cysteinyl leukotriene receptor 1): marker via orthology, IEA based on CYSLTR1 (Hsa)
- Hbb-bt (hemoglobin, beta adult t chain): implicated via orthology, IEA based on HBB (Hsa)
- Tnfrsf1a (tumor necrosis factor receptor superfamily, member 1a): marker via orthology, IEA based on TNFRSF1A (Hsa)
- Pla2g7 (phospholipase A2, group VII (platelet-activating factor acetylhydrolase, plasma)): marker via orthology, IEA based on PLA2G7 (Hsa)
- Ghrl (ghrelin): marker via orthology, IEA based on Ghrl (Rno)
- Cxcl5 (C-X-C motif chemokine ligand 5): marker via orthology, IEA based on CXCL6 (Hsa)
- Lbp (lipopolysaccharide binding protein): marker via orthology, IEA based on LBP (Hsa)
- Bmp7 (bone morphogenetic protein 7): implicated, TAS (Bmp7<tm1.1Dgra>) PMID:33431521
- Cyba (cytochrome b-245, alpha polypeptide): marker via orthology, IEA based on CYBA (Hsa)
- Tardbp (TAR DNA binding protein): marker via orthology, IEA based on TARDBP (Hsa)
- Icam1 (intercellular adhesion molecule 1): marker via orthology, IEA based on ICAM1 (Hsa)
- Hcrt (hypocretin): marker via orthology, IEA based on HCRT (Hsa)
- Adora1 (adenosine A1 receptor): implicated via orthology, IEA based on Adora1 (Rno)
- Gc (vitamin D binding protein): implicated via orthology, IEA based on GC (Hsa)
- Hbb-bh2 (hemoglobin beta, bh2): implicated via orthology, IEA based on HBB (Hsa)
- Nr3c1 (nuclear receptor subfamily 3, group C, member 1): marker via orthology, IEA based on NR3C1 (Hsa)
- Il1rl1 (interleukin 1 receptor-like 1): marker via orthology, IEA based on IL1RL1 (Hsa)
- Il6 (interleukin 6): marker via orthology, IEA based on IL6 (Hsa)
- Ghsr (growth hormone secretagogue receptor): marker via orthology, IEA based on Ghsr (Rno)
- Ccl5 (C-C motif chemokine ligand 5): marker via orthology, IEA based on CCL5 (Hsa)
- Muc1 (mucin 1, transmembrane): marker via orthology, IEA based on MUC1 (Hsa)
- Nos3 (nitric oxide synthase 3, endothelial cell): marker via orthology, IEA based on NOS3 (Hsa) | implicated via orthology, IEA based on NOS3 (Hsa)
- Lepr (leptin receptor): implicated via orthology, IEA based on LEPR (Hsa)
- App (amyloid beta precursor protein): marker via orthology, IEA based on APP (Hsa)

Disease: obstructive sleep apnea
A sleep apnea that is characterized by repeated collapse and obstruction of the upper airway during sleep, which results in reduced airflow (hypopnea) or complete airflow cessation (apnea), oxygen desaturation, and arousals from sleep.
Identifier: DOID:0050848
Synonyms: obstructive sleep apneas; obstructive sleep apnea syndrome; OSAHS; Sleep Apnea Hypopnea Syndrome; upper airway resistance sleep apnea syndrome
Parent terms: is a sleep apnea
